HCRT (Homo sapiens): relations recorded in MSigDB transcription factor motif sets

HCRT has its expression controlled by GATA1; GATA3; LEF1; SMAD3; VSX1.